# LINC00226

Organism: Homo sapiens
Source: Enrichr library lncHUB lncRNA Co-Expression
Set type: genes whose expression correlates most with the named gene across public RNA-seq samples
Resource: https://amp.pharm.mssm.edu/lnchub/

Genes (100):
SEPTIN1 NEURL2 RAC2 PTCRA TBATA PITHD1 NEIL3 ACSF3 CD2 CBFA2T3 SASH3 CD247 ITK ATP6AP1L CD8B2 CXorf65 LTB OR10R2 TCF7 DGKA HMGB2 BCL11B THEMIS HMHB1 CD7
LEF1 SH2D1A ACAP1 CCL25 ADA RNASEH2B CD1B C17orf67 CD1A PRMT7 SIT1 ARHGAP15 VAV1 CD3D CD1E PTPN2 APBB1IP CD3G SH2D7 H1-10 DNTT TMEM131L TBC1D10C SLAMF1 CD8B
OR10T2 TESPA1 DEF6 PITPNM2 ELOVL4 FLT3LG TRAF3IP3 C12orf42 ZAP70 STMN1 FBXL12 CARMIL2 CEP128 ADAMTS17 PPP2R3B ARPP21 GMFG UBASH3A PSMB11 FAM240C GRAP2 LCK CD1C MZB1 CCR9
RAG2 LAT ARL5C RAG1 FOXR1 TFDP2 CD6 CDKN2D TMIGD2 PVRIG GPSM3 NFATC3 CIB2 CD3E TMEM275 SH3TC1 TRAT1 CD1D E2F2 STAG3 SMPD3 PTPRCAP CD8A NAT14 MTRFR
